Set: Rett Syndrome
Species: Homo sapiens
Database: Enrichr library DisGeNET
Set type: genes associated with a disease
Resource: https://www.disgenet.org

Genes (128):
UBE3A, GABBR2, CREBBP, H4C9, LDLR, PRPF40A, ELANE, MET, GABRD, FBP2, PEDS1, ID1, SYN1, IL1B, RREB1, GFAP, MECP2, TBL1XR1, CSF2, GABRA3, ATRX, SOX3, PCBP4, JMJD1C, UBA1,
SLC12A2, SLC6A8, SLC12A5, FBP1, ID2, TUBA1B, CXCL8, ZNF763, AMACR, H4C8, FOLR1, RECQL4, H4C4, HOOK1, SLC25A4, NOS2, H4C13, FXYD1, ID3, IL13, AKT1, H4C12, EOS, ENO2, PDE4A,
POTEF, BDNF, NDN, H4C6, EIF4E, EGR2, H4C15, MBD5, GABRB3, IGF2, ZNF569, LAMC2, XRCC1, IL15, MAP2, ECB2, WRN, VEGFA, MIR146A, RIMS2, FOXG1, UBE2V1, H4C3, PCDH19, DLX6,
CDR2, IGF1, OPN1LW, SIRT2, PDK1, HTC2, IRAK1, NTNG1, TYMS, H4C1, PEDS1-UBE2V1, NTNG2, MBD1, RAB14, GYPE, DNMT3B, ZNF436, CHRNA7, BLM, PAG1, IGFBP3, CXXC1, H4C2, ARSD, RUNX2,
MED18, UBE2I, TH, NCOR2, H4C14, SCARB1, PTPN1, HDAC6, CDKL5, FUBP1, LEP, DDX53, H4C5, FOLR2, PTPN4, ZNF253, PRPF6, DLX5, SRY, H4C16, IL1A, ACTB, ID4, CREB1, POMC,
ZNF629, IL9, H4C11
